RLBP1 (Homo sapiens): relations recorded in MSigDB transcription factor motif sets

RLBP1 has its expression controlled by LEF1; OR5I1; PITX2.